Curated Gene Ontology annotations of one organism
Evidence codes: IDA direct assay

venom-mediated perturbation of signal transduction (biological process, GO:0044509)
- P86098 (Long neurotoxin MS4): involved in, IDA PMID:18384102
- P86097 (Three-finger toxin MS3): involved in, IDA PMID:18384102
- P86096 (Long neurotoxin MS2): involved in, IDA PMID:18384102
- P86095 (Three-finger toxin MS1): involved in, IDA PMID:18384102
- P86099 (Long neurotoxin MS5): involved in, IDA PMID:18384102
- P86094 (Short neurotoxin MS11): involved in, IDA PMID:18384102

acetylcholine receptor inhibitor activity (molecular function, GO:0030550)
- P86098: enables, IDA PMID:18384102
- P86097: enables, IDA PMID:18384102
- P86096: enables, IDA PMID:18384102
- P86095: enables, IDA PMID:18384102
- P86099: enables, IDA PMID:18384102
- P86094: enables, IDA PMID:18384102

toxin activity (molecular function, GO:0090729)
- P86098: enables, IDA PMID:18384102
- P86097: enables, IDA PMID:18384102
- P86096: enables, IDA PMID:18384102
- P86095: enables, IDA PMID:18384102
- P86099: enables, IDA PMID:18384102
- P86094: enables, IDA PMID:18384102

extracellular region (cellular component, GO:0005576)
- P86098: located in, IDA PMID:18384102
- P86097: located in, IDA PMID:18384102
- P86096: located in, IDA PMID:18384102
- P86095: located in, IDA PMID:18384102
- P86099: located in, IDA PMID:18384102
- P86094: located in, IDA PMID:18384102

Organism: Micrurus surinamensis
